GDNF family receptor alpha-like (GFRAL)
Therapeutic Target Database, clinical trial target

Gene: GFRAL
Function: Brainstem-restricted receptor for GDF15 which regulates food intake, energy expenditure and body weight in response to metabolic and toxin-induced stresses. Upon interaction with its ligand, GDF15, interacts with RET and induces cellular signaling through activation of MAPK- and AKT- signaling pathways.

Drugs by highest clinical status
Phase 1: NGM120
